# NADPH-hemoprotein reductase activity

Organism: Homo sapiens
Source: Gene Ontology annotations
Aspect: molecular function
Evidence codes: EXP inferred from experiment; IBA biological aspect of ancestor; IDA direct assay; IEA electronic annotation

Catalysis of the reaction: NADPH + H+ + n oxidized hemoprotein = NADP+ + n reduced hemoprotein.

Genes annotated directly (3):
- MTRR (5-methyltetrahydrofolate-homocysteine methyltransferase reductase): enables, IDA PMID:11466310
- NDOR1 (NADPH dependent diflavin oxidoreductase 1): enables, IDA PMID:10625700; IDA PMID:12631275; IDA PMID:15900210
- POR (cytochrome p450 oxidoreductase): enables, IDA PMID:10048323; IDA PMID:19448135; EXP PMID:23353702; IDA PMID:2513880; 2 more

Identifier: GO:0003958
Synonyms: NADPH-ferrihemoprotein reductase activity; NADPH:cytochrome c reductase activity; NADPH:cytochrome P450 reductase activity
Parent terms: is a oxidoreductase activity, acting on NAD(P)H, heme protein as acceptor
